# azole transmembrane transport

Organism: Drosophila melanogaster
Source: Gene Ontology annotations
Aspect: biological process
Evidence codes: IEA electronic annotation

The directed movement of azoles, heterocyclic compounds found in many biologically important substances, across a lipid bilayer, across a membrane.

Genes annotated directly (2):
- HisT (Histamine transporter): involved in, IEA
- lovit (loss of visual transmission): involved in, IEA

Further genes annotated to more specific terms (6):
- CarT (Carcinine transporter)
- CG14694 (uncharacterized protein)
- CG6574 (uncharacterized protein)
- tadr (torn and diminished rhabdomeres)
- Tpc1 (Thiamine pyrophosphate carrier protein 1)
- Tpc2 (Thiamine pyrophosphate carrier protein 2)

Identifier: GO:0045117
Parent terms: is a transmembrane transport; is a nitrogen compound transport
Child terms with annotated genes: thiamine transmembrane transport (4); L-histidine transmembrane transport (1); carcinine import across plasma membrane (1)
